# signal recognition particle, endoplasmic reticulum targeting

Organism: Candida tropicalis MYA-3404
Source: Gene Ontology annotations
Aspect: cellular component
Evidence codes: IEA electronic annotation

A ribonucleoprotein particle of 325 kDa composed of a 7S (300 nucleotide) RNA molecule and a complex of six different polypeptides. This binds both to the N-terminal signal peptide for proteins destined for the endoplasmic reticulum as they emerge from the large ribosomal subunit and also to the ribosome. This binding arrests further translation thereby preventing the proteins from being released into the cytosol. The SRP-ribosome complex then diffuses to the endoplasmic reticulum where it is bound to the signal recognition particle receptor, which allows resumption of protein synthesis and facilitates the passage of the growing polypeptide chain through the translocon. Through a process involving GTP hydrolysis, the SRP-SRP receptor complex dissociates and SRP returns to the cytosol. Of the six polypeptides of SRP the 54 kDa subunit (SRP54) is the central player. It contains an N-terminal GTPase domain and a C-terminal domain that binds directly to the signal peptide and the SRP RNA. Examples of this component are found in Mus musculus, Saccharomyces cerevisiae and Arabidopsis thaliana.

Genes annotated directly (3):
- CTRG_00310 (RNA-binding signal recognition particle subunit): part of, IEA
- CTRG_05632 (signal recognition particle subunit): part of, IEA
- SEC65 (RNA-binding signal recognition particle subunit): part of, IEA

Identifier: GO:0005786
Synonyms: signal sequence receptor complex; SRP
Parent terms: is a signal recognition particle
